# G-protein alpha-subunit binding

Organism: Xenopus laevis
Source: Gene Ontology annotations
Aspect: molecular function
Evidence codes: IEA electronic annotation; ISS sequence or structural similarity

Binding to a G-protein alpha subunit. The alpha subunit binds a guanine nucleotide.

Genes annotated directly (1):
- ric8a.S (RIC8 guanine nucleotide exchange factor A S homeolog): enables, ISS; IEA

Genes annotated directly: enables, IEA (7):
ric8b.L, rgs22.L, rgs10.L, ric8a.L, rgs10.S, rgs14.L, rgs14.S

Identifier: GO:0001965
Synonyms: G-alpha protein subunit binding
Parent terms: is a protein binding
